Relations of Homo sapiens CUTA in curated interaction databases, through Pathway Commons

CUTA interacts with ARMC8 (IntAct/BioGRID) [PMID 28514442, 33961781]; BAG1 (BioGRID) [PMID 34428256]; CDK1 (IntAct/BioGRID) [PMID 26496610]; CDK19 (BioGRID) [PMID 22939629]; CHRAC1 (BioGRID) [PMID 22863883]; CLTCL1 (IntAct/BioGRID) [PMID 28514442, 33961781]; CS (BioGRID) [PMID 31536960]; CYSRT1 (IntAct) [PMID 32296183]; DLD (BioGRID) [PMID 31536960]; E2F4 (BioGRID) [PMID 35253629]; ECI1 (BioGRID) [PMID 31536960]; EZH2 (BioGRID) [PMID 36517590]; FBLIM1 (IntAct/BioGRID) [PMID 25416956, 31515488, 32296183, 33961781]; GGACT (BioGRID) [PMID 33961781]; GID4 (IntAct/BioGRID) [PMID 28514442, 33961781]; GRB2 (IntAct/BioGRID) [PMID 18230642, 18624398]; GSR (BioGRID) [PMID 31536960]; HNF4A (BIND) [PMID 14988562]; HNRNPD (BioGRID) [PMID 15231747]; HOXA1 (IntAct/BioGRID) [PMID 32296183]; HTRA2 (BioGRID) [PMID 31536960]; IDH1 (BioGRID) [PMID 31536960]; MAX (BIND) [PMID 12808131]; MCC (IntAct) [PMID 17353931]; MDH1 (BioGRID) [PMID 31536960].
CUTA interacts with MLH1 (IntAct) [PMID 20706999]; MTAP (BioGRID) [PMID 22863883]; MYC (BIND) [PMID 12808131]; NFU1 (BioGRID) [PMID 31536960]; NR4A1 (IntAct/BioGRID) [PMID 20195357]; OAT (BioGRID) [PMID 31536960]; OBSL1 (BioGRID) [PMID 31343991]; PDIA5 (IntAct/BioGRID) [PMID 28514442, 33961781]; PINX1 (IntAct) [PMID 17353931]; PPP4R2 (BioGRID) [PMID 26344197]; PRKAA1 (IntAct/BioGRID) [PMID 28514442, 33961781]; PRKAB1 (IntAct/BioGRID) [PMID 28514442, 33961781]; PRKAG1 (IntAct/BioGRID) [PMID 28514442, 33961781]; PXDNL (BioGRID) [PMID 26344197]; RAF1 (BioGRID) [PMID 36244648]; REXO2 (BioGRID) [PMID 31536960]; RIGI (BioGRID) [PMID 32513696]; SOD1 (IntAct/BioGRID) [PMID 29128334]; SOD2 (BioGRID) [PMID 31536960]; TAF1 (BIND) [PMID 12808131]; TF (BioGRID) [PMID 31536960]; TGOLN2 (BioGRID) [PMID 35696571]; TNIP2 (BioGRID) [PMID 27609421]; TRIM67 (BioGRID) [PMID 36215168]; UBB (IntAct/BioGRID) [PMID 28514442, 33961781].
CUTA interacts with UPP1 (IntAct/BioGRID) [PMID 28514442, 33961781]; VHL (IntAct) [PMID 17353931]; ZER1 (IntAct/BioGRID) [PMID 28514442, 33961781]; ZYG11B (IntAct/BioGRID) [PMID 28514442].